Organism: Caenorhabditis elegans
Source: Alliance of Genome Resources curated wild-type expression

Genes expressed here (1):
- lin-29 (C2H2-type domain-containing protein;Zinc finger transcription factor lin-29): (Nematoda Life Stage, immunohistochemistry) PMID:9986728

Structure: R4L_hyp
male tail seam cell, R4 left.
Identifier: WBbt:0008049
Parent terms: is a R4_hyp
